PMC4740183 F3
Homo sapiens, Enrichr library PFOCR Pathways 2023

Study: PMC4740183
Set type: genes read from a pathway figure of a published paper
Resource: https://pfocr.wikipathways.org/

Genes (9):
- ALDH7A1 (aldehyde dehydrogenase 7 family member A1)
- ARG1 (arginase 1)
- ASL (argininosuccinate lyase)
- BHMT (betaine--homocysteine S-methyltransferase)
- BHMT2 (betaine--homocysteine S-methyltransferase 2)
- CHDH (choline dehydrogenase)
- CPS1 (carbamoyl-phosphate synthase 1)
- DMGDH (dimethylglycine dehydrogenase)
- OTC (ornithine transcarbamylase)
